autoimmune lymphoproliferative syndrome type 3
Homo sapiens, Alliance of Genome Resources disease annotations

An autoimmune lymphoproliferative syndrome that has material basis in homozygous mutation in the PRKCD gene on chromosome 3p21.

Identifier: DOID:0110119
Synonyms: ALPS3; autoimmune lymphoproliferative syndrome type III; AUTOIMMUNE LYMPHOPROLIFERATIVE SYNDROME, TYPE III CAUSED BY MUTATION IN PRKCD; PRKCD-RELATED CONDITION
Parent terms: is a autosomal recessive disease; is a common variable immunodeficiency; is a autoimmune lymphoproliferative syndrome
Evidence codes: IAGP association of genotype and phenotype

Associated genes (1):
- PRKCD (protein kinase C delta): implicated, IAGP
